# epilepsy, X-linked 2, with or without impaired intellectual development and dysmorphic features

Organism: Homo sapiens
Source: GenCC gene-disease validity submissions

Genes (1):
- GABRA3 (gamma-aminobutyric acid type A receptor subunit alpha3): definitive (x-linked, Illumina) PMID:11099415 PMID:25613900; strong (x-linked, Labcorp Genetics (formerly Invitae)) PMID:27572814 PMID:28135719; strong (x-linked, PanelApp Australia) PMID:29053855

Identifier: MONDO:0859564
